Organism: Homo sapiens
Source: ChEA3 tissue library, muscle
Content: genes co-expressed with the factor in samples of this tissue

Co-expressed genes (300):
BRWD1, ATAD2B, ALMS1, ZBTB37, MYO9A, BIRC6, CEP192, CHD9, DMXL1, ERCC6L2, CPLANE1, USP34, ZNF644, BAZ2B, LCOR, ANKRD17, SCAF8, PHIP, GAPVD1, HELZ, BPTF, ZNF264, RALGAPA1, RICTOR, RANBP2,
SLC60A2, BDP1, PPP6R3, LNPEP, ARFGEF1, LRP6, GPATCH2L, APC, MED13, GDAP2, VPS13C, RAPGEF6, KANSL1L, MDM4, DOP1A, ZBED6, TNRC6B, TET2, LRIG2, CEP350, NHLRC2, SETD2, BMPR1A, PIKFYVE, RP11-454F8.2,
ZNF292, ZNF81, AKAP9, SPG11, ZNF407, ZNF460, NAA25, MKLN1, ANKRD36, SENP5, AGO3, UBR5, DICER1, ZNF417, MLH3, ZFP30, ARID2, NOL9, ZNF573, ZNF638, CEP97, TOR1AIP2, ZNF782, HMBOX1, ARHGAP5,
ARHGEF12, RTTN, USP37, CAMSAP2, RP11-176H8.1, TULP4, HOOK3, PIAS2, AFG2A, WDR7, NBEAL1, BRD10, ZNF451, ZNF484, ANKRD36B, ZNF805, SENP6, SETX, CENPC, ZNF780B, VPS8, MDN1, ANKRD36C, ZNF543, ICE2,
BLTP1, PCF11, ERBIN, NPAT, SCAF11, ZNF510, PHC3, ZNF772, ATRX, ZNF283, RRP8, WDR33, ATF7IP, RBM15, ASH1L, ZNF121, HEATR5B, WDFY3, RALGAPA1P1, LONP2, KAT6A, ZFX, CRYBG3, PHF3, THADA,
N4BP2L2, ZNF141, CHD6, VCPIP1, NF1, RSBN1L, INTS2, NCOA2, ZNF236, CEP295, FAM135A, KDM5A, BRAF, NSD1, ZNF606, UBN2, DDX6, TRIP12, ANKAR, POMK, MPHOSPH9, UBR1, TAS2R30, ZNF44, MTPAP,
ZNF808, FANCM, CEP85L, ATG2B, PIK3C3, CCDC66, DYRK1A, PPP1R9A, ATM, TOGARAM1, LRBA, ZBTB20, LTN1, RNF169, INO80D, CDK13, PCM1, ZNF814, ZNF507, CLOCK, FNIP1, MED13L, ZNF594, RP11-1023L17.1, XIAP,
DENND4C, ZNF791, ZNF148, RBM12B, XRN1, ZNF546, SHPRH, ZNF234, ELK4, ELF2, KMT2C, MAP3K2, MTR, TUT4, ZNF557, HYCC2, RIF1, ZNF268, RAB11FIP1P1, VPS13A, LCORL, GIGYF2, MON2, ZDBF2, ZNF776,
SCAI, HIPK3, MBD5, SYNE1, TRPM7, VPS54, ZRANB3, ZFP14, NIPBL, APLF, BTBD7, CDKAL1, ZNF250, ZNF548, PDS5B, RP11-9J18.1, OTULIN, ZNF844, TCP11L2, ICE1, SNX13, BARD1, PCDHGA8, ANGEL2, DMD,
ZFYVE16, POU2F1, CACUL1, SACS, ATP6V0A2, ZNF568, ZNF652, LRCH3, PAPOLG, KCNRG, FBXL20, CRLF3, LIFR, VPS13B, EPC1, PCDHGB8P, INVS, ZNF91, ZNF587B, NCOR1, SNX29P2, TMEM33, NBAS, HERC1, SMAD4,
UTRN, SANBR, ANKRD26, ZDHHC21, ZBTB35, CHD7, SCLT1, MYCBP2, ZZZ3, ZNF431, MAP3K4, AP3B2, WAPL, AHCTF1, ZNF426, ESCO1, RGS9, NFIB, ROCK2, SPAG9, RC3H1, RP11-124L9.1, ZNF440, ZNF233, NR2C2,
AC003989.4, NEK4, SLC25A16, ANKRD12, ATR, MRPL42, METTL25, EXOSC6, ZNF721, TAS2R31, CARF, RP11-274B21.1, ZMYM4, ARFGEF2, USP9X, LINS1, DST, ZNF800, AC092881.1, POLK, MLANA, PEX13, MAPKAPK5, RELL1, ZNF398

Transcription factor: MGA (MAX dimerization protein MGA)
